hsa-miR-330-3p
Homo sapiens, DIANA-TarBase v9

Targets supported by CLASH (1):
SLIT2

Targets supported by CLASH, HITS-CLIP (1):
USP9X

Targets supported by Chimeric fragments, qCLASH (1):
TCEAL4

Targets supported by HITS-CLIP (574):
A2M, ABCB7, ABCC4, ABHD2, ABHD4, ABR, ACOX1, ACTN2, ACTR10, ADAM10, ADAM22, ADAM9, ADCY5, ADCY8, ADGRB3, AFF4, AGFG1, AIMP2, AKAP9, AKR1B1, AKT1, ALDH2, ALDH6A1, ALG9, ALYREF,
ANAPC7, ANKRD17, ANKRD50, ANKRD52, ANO6, ANTXR1, AP1S2, AP3M1, AP5Z1, APBB2, APC, APH1A, ARCN1, ARHGAP23, ARID5B, ARIH1, ARMC8, ARMCX1, ARPC5, ARPP19, ARRDC3, ASB8, ASCC3, ASPM, ATP11B,
ATP1A2, ATP2A2, ATP2B1, ATP2C1, ATP6AP2, ATR, ATRAID, ATXN2, ATXN7L3B, BCL11B, BCL6B, BCL9, BIRC2, BIRC6, BLTP1, BLTP2, BMPER, BMPR1A, BMPR2, BPNT2, BRD2, BRPF3, BTAF1, BTBD9, BTRC,
C5orf15, C9orf40, CACNB4, CADM2, CAMK2G, CAMK2N1, CASP6, CBLB, CCDC6, CCDC82, CCDC88A, CCND3, CD2AP, CDC14B, CDC25A, CDC42BPB, CDCA7L, CDS2, CDYL, CEP120, CEPT1, CFAP298, CHMP1B, CHPT1, CHRM1,
CIT, CKAP5, CLASP2, CLIP4, CLTC, CLTCL1, CNTN1, CNTN2, COBL, COL5A2, COPS2, COPS4, CREBRF, CRIM1, CRKL, CRYZ, CSE1L, CSNK1G3, CTNND2, CTTNBP2, CUL3, CWC22, CXXC5, CYB5A, CYRIA,
CYTH3, DCLRE1A, DCP2, DCTN2, DCUN1D4, DCX, DDX20, DENND4C, DENND5A, DENND5B, DHX29, DHX40, DISP1, DNAJA2, DNAJC10, DNAJC13, DNAJC14, DPAGT1, DPY19L1, DST, DYNC1I2, DYNC1LI1, DYRK2, E2F1, E2F3,
EBF3, ECPAS, EDEM3, EDN1, EFNA3, EFNA5, EFNB2, EIF2B4, EIF3A, ELAVL2, ELF1, ELP1, ELP2, ENPP2, ENSG00000256500, ENSG00000258529, ENSG00000266086, ENSG00000285827, EPB41L1, EPB41L2, EPB41L3, EPHA4, EPOP, ESD, EXOC5,
EXOSC1, EXOSC8, EXTL2, EZH2, FAABTP, FAF1, FAM135A, FAM162B, FAM171A1, FANCI, FASN, FCHO2, FEM1B, FHL1, FHL2, FN1, FNBP1L, FOS, FOXA1, FSTL1, FUBP1, GAB1, GABRA4, GALNT7, GAPVD1,
GARRE1, GATA3, GATAD2B, GDF5, GDI2, GEMIN5, GEMIN7, GLI3, GMEB2, GMPS, GNA12, GNAI2, GNB1, GOLGB1, GRIA3, GSTM3, GUCY1A1, HARS1, HECTD1, HIVEP1, HLTF, HMGA2, HMGB2, HNRNPA0, HNRNPA2B1,
HNRNPAB, HNRNPR, HSP90B1, HSPA4L, IDH1, IDS, IFIT1, INSIG2, INTS6, INTS7, IP6K1, IPO11, ITGA6, ITM2C, JMY, JPH1, KANSL1, KBTBD2, KBTBD4, KBTBD7, KCNA3, KCNJ2, KIF21A, KIF2A, KIF3A,
KIF5B, KLHL24, KMT2A, KMT2C, KPNB1, KRCC1, LAMC1, LAMTOR3, LAPTM4B, LGR4, LIN54, LOC128125822, LOXL4, LPIN2, LRP12, LRP1B, LRP4, LRP8, LRRC42, LSM14B, LZIC, MACF1, MAGEE1, MAML2, MAN1A2,
MAP1B, MAP3K1, MAPK7, MAPKAPK2, MAPRE1, MBD4, MBTPS1, MCM3, MED13, MED13L, MGA, MGME1, MGST2, MID1, MLEC, MLLT1, MMGT1, MMP16, MON2, MRPS22, MSH2, MSH6, MTCH1, MTMR6, MYCBP2,
MYL12B, MYO1C, MYO1D, NAA15, NAA25, NAPA, NARF, NBEA, NBEAL1, NCALD, NCAPD3, NCOA3, NCOA4, NCOR1, NDC1, NDUFS1, NECAP1, NEK7, NEMF, NIN, NIPSNAP3A, NKRF, NOG, NOP9, NPTN,
NR3C1, NRXN1, NSG1, NTAQ1, NUDCD3, NUFIP2, NUP160, NUP88, OGA, OLA1, ORC4, OTUD5, P4HA1, PAFAH1B1, PAICS, PAIP1, PAIP2, PALS1, PAPOLA, PCDHGC4, PCGF3, PCMT1, PCNX4, PDE7B, PDS5A,
PDS5B, PDZRN3, PEDS1-UBE2V1, PEG3, PEX12, PHACTR4, PHAX, PHC2, PHC3, PHF3, PICALM, PIK3CB, PIM1, PIP5K1A, PLAG1, PLD5, PLPPR2, POLD2, PPARGC1B, PPP1R1B, PPP3CA, PPP4R3B, PPP6C, PRDM4, PRDM8,
PREP, PRICKLE2, PRKAG2, PRKDC, PRKRA, PRNP, PROX1, PRPF4, PRR3, PRRC2B, PRRC2C, PRSS12, PSEN1, PSMA4, PSMA7, PSMC6, PSMD13, PTCHD1, PTGES3, PTGFRN, PTK2, PTP4A1, PTPN4, PTPRJ, PTPRR,
PUM2, PURB, PWWP2A, QKI, QSER1, RAB2A, RAB6A, RALY, RAN, RANBP2, RAP1A, RARA, RASGEF1A, RB1CC1, RBM12, RBM14, RBMS1, RBMS2, RCC2, RERE, RGS7BP, RIT2, RNF144B, RNF26, ROCK2,
RPL27, RPS6KA3, RPS6KA4, RSF1, SAMM50, SBNO1, SCD, SCD5, SCN2B, SCOC, SCUBE1, SDAD1, SEC23B, SELENOF, SERINC1, SESN3, SF3B4, SIAH1, SIAH2, SIN3A, SLC18B1, SLC22A23, SLC25A43, SLC2A12, SLC30A1,
SLC35B1, SLC36A4, SLC38A2, SLC44A1, SLC44A3, SLC46A1, SLC46A3, SLC5A3, SLC5A6, SLC6A8, SLF2, SLITRK2, SMAD5, SMARCA2, SMC5, SMG1, SMN1, SNAI2, SNTB2, SNX25, SORBS3, SORT1, SP4, SPTSSB, SRGAP1,
SRPK2, SRSF1, ST8SIA3, STAB1, STARD7, STIM2, STMN2, STX12, STX3, SUCO, SUPT16H, SYNE2, SYNRG, TAOK1, TBC1D12, TBC1D7, TBPL1, TCF3, TCFL5, TCN2, TEAD1, TENM3, THADA, THBS1, THOC7,
THRB, TIAL1, TIMP2, TMEM178B, TMEM37, TMEM59, TMEM62, TMEM63B, TMOD3, TNPO1, TRAPPC8, TRERF1, TRIB2, TRIM33, TRIP12, TRIP6, TRPC1, TSC22D2, TTC39A, TULP4, TVP23A, UACA, UBE2J1, UBE2K, UBE2Q2,
UBE2V1, UBN1, UBR1, UBR7, UNC5D, UNC80, URM1, USP12, USP15, USP34, USP42, USP47, VAMP4, VPS35, VSTM2A, VTA1, WAC, WASF1, WASHC4, WNK1, XIAP, YAP1, YEATS2, YWHAQ, YY1,
ZBED6, ZBTB34, ZBTB43, ZC3H7A, ZCCHC24, ZDHHC13, ZDHHC20, ZDHHC3, ZFAND6, ZFHX4, ZFR, ZFYVE21, ZMYM4, ZNF148, ZNF236, ZNF280D, ZNF281, ZNF292, ZNF367, ZNF449, ZNF462, ZNF654, ZRANB1, ZSWIM6

Targets supported by HITS-CLIP, Microarrays (6):
- MEF2A (myocyte enhancer factor 2A)
- ENC1 (ectodermal-neural cortex 1)
- DPYSL3 (dihydropyrimidinase like 3)
- ZFAND3 (zinc finger AN1-type containing 3)
- ABCA1 (ATP binding cassette subfamily A member 1)
- DUSP16 (dual specificity phosphatase 16)

Targets supported by HITS-CLIP, Microarrays, PAR-CLIP (1):
PIK3R3

Targets supported by HITS-CLIP, PAR-CLIP (56):
PRKAR1A, ID4, NUCKS1, BPTF, GALK2, VEZF1, AP2M1, CTDSPL2, PURA, PARP2, MRGBP, SLC35F2, SERBP1, KPNA1, CDC50A, DEK, VPS13D, UBAP1, RAC1, CELF1, GCN1, EFTUD2, PXN, USP22, DNAJC3,
MBNL1, TRIM44, LCOR, CPD, SRSF11, VKORC1L1, RBM15, SLC7A11, HIF1A, ATP5F1A, ELAVL1, SFT2D2, RFC1, CYFIP2, NRP2, BAZ2A, HIPK1, ACTN4, NXF1, ZC3H14, SF1, TBL1XR1, NBEAL2, TMEM33, ZBTB10,
ANKRD12, H2AC6, NUP188, DIDO1, POLE3, SMURF2

Targets supported by Luciferase Reporter Assay (2):
CDC42, VEGFA

Targets supported by Luciferase Reporter Assay, PAR-CLIP (1):
- CD44 (CD44 molecule (IN blood group))

Targets supported by Microarrays (110):
- ACIN1 (apoptotic chromatin condensation inducer 1)
- ALKBH7 (alkB homolog 7, RNA demethylase)
- ARFGEF2 (ARF guanine nucleotide exchange factor 2)
- ATG2A (autophagy related 2A)
- ATP5F1EP2 (ATP synthase F1 subunit epsilon pseudogene 2)
- BEX5 (brain expressed X-linked 5)
- BRI3 (brain protein I3)
- CALML6 (calmodulin like 6)
- CBR3 (carbonyl reductase 3)
- CCL15 (C-C motif chemokine ligand 15)
- CCL2 (C-C motif chemokine ligand 2)
- CCNT1 (cyclin T1)
- CD207 (CD207 molecule)
- CDIP1 (cell death inducing p53 target 1)
- CEMP1 (cementum protein 1)
- CLASRP (CLK4 associating serine/arginine rich protein)
- CNPPD1 (cyclin Pas1/PHO80 domain containing 1)
- COL7A1 (collagen type VII alpha 1 chain)
- COX6B2 (cytochrome c oxidase subunit 6B2)
- COXFA4L3 (cytochrome c oxidase associated subunit FA4L3)
- CST9 (cystatin 9)
- CTSK (cathepsin K)
- CXCR4 (C-X-C motif chemokine receptor 4)
- CYP27B1 (cytochrome P450 family 27 subfamily B member 1)
- DCAF13 (DDB1 and CUL4 associated factor 13)
- DDIT3 (DNA damage inducible transcript 3)
- DDX43 (DEAD-box helicase 43)
- DUSP2 (dual specificity phosphatase 2)
- EBI3 (Epstein-Barr virus induced 3)
- EMC2 (ER membrane protein complex subunit 2)
- EMP1 (epithelial membrane protein 1)
- FANCC (FA complementation group C)
- FATE1 (fetal and adult testis expressed 1)
- FBXO40 (F-box protein 40)
- FCGRT (Fc gamma receptor and transporter)
- FLNB (filamin B)
- GAPT (GRB2 binding adaptor protein, transmembrane)
- GDE1 (glycerophosphodiester phosphodiesterase 1)
- GHDC (GH3 domain containing)
- GNG11 (G protein subunit gamma 11)
- GPR160 (G protein-coupled receptor 160)
- GTF3C1 (general transcription factor IIIC subunit 1)
- GUCA1A (guanylate cyclase activator 1A)
- H1-1 (H1.1 linker histone, cluster member)
- H2BC11 (H2B clustered histone 11)
- H4C5 (H4 clustered histone 5)
- HLA-DQA1 (major histocompatibility complex, class II, DQ alpha 1)
- HOXC13 (homeobox C13)
- HYAL3 (hyaluronidase 3)
- ID3 (inhibitor of DNA binding 3)
- IGHMBP2 (immunoglobulin mu DNA binding protein 2)
- IL1A (interleukin 1 alpha)
- IL6 (interleukin 6)
- IMMP2L (inner mitochondrial membrane peptidase subunit 2)
- IRX2 (iroquois homeobox 2)
- KIF22 (kinesin family member 22)
- KRT72 (keratin 72)
- KRT73 (keratin 73)
- LDOC1 (LDOC1 regulator of NFKB signaling)
- LIPI (lipase I)
- MAN2B1 (mannosidase alpha class 2B member 1)
- MAP3K7CL (MAP3K7 C-terminal like)
- MCRIP2 (MAPK regulated corepressor interacting protein 2)
- MMP9 (matrix metallopeptidase 9)
- MT1X (metallothionein 1X)
- MTARC2 (mitochondrial amidoxime reducing component 2)
- NCCRP1 (NCCRP1, F-box associated domain containing)
- NLN (neurolysin)
- NXPE3 (neurexophilin and PC-esterase domain family member 3)
- OR13C8 (olfactory receptor family 13 subfamily C member 8)
- OR1A1 (olfactory receptor family 1 subfamily A member 1)
- OR4D2 (olfactory receptor family 4 subfamily D member 2)
- PARP15 (poly(ADP-ribose) polymerase family member 15)
- PGGHG (protein-glucosylgalactosylhydroxylysine glucosidase)
- PIGZ (phosphatidylinositol glycan anchor biosynthesis class Z (Gwada blood group))
- PKN2 (protein kinase N2)
- PLA2G7 (phospholipase A2 group VII)
- PNMA8A (PNMA family member 8A)
- RAB34 (RAB34, member RAS oncogene family)
- RGPD4 (RANBP2 like and GRIP domain containing 4)
- RGS14 (regulator of G protein signaling 14)
- RPL17 (ribosomal protein L17)
- RPL39 (ribosomal protein L39)
- RPS21 (ribosomal protein S21)
- RSAD1 (radical S-adenosyl methionine domain containing 1)
- S100A9 (S100 calcium binding protein A9)
- SCAND1 (SCAN domain containing 1)
- SDHAF1 (succinate dehydrogenase complex assembly factor 1)
- SLC4A2 (solute carrier family 4 member 2)
- SOX21 (SRY-box transcription factor 21)
- SPINK1 (serine peptidase inhibitor Kazal type 1)
- SPINT2 (serine peptidase inhibitor, Kunitz type 2)
- SPP1 (secreted phosphoprotein 1)
- STMN3 (stathmin 3)
- TAS2R4 (taste 2 receptor member 4)
- TBX15 (T-box transcription factor 15)
- TESK2 (testis associated actin remodelling kinase 2)
- TGIF2 (TGFB induced factor homeobox 2)
- TM4SF1 (transmembrane 4 L six family member 1)
- TMEM94 (transmembrane protein 94)
- TRAPPC9 (trafficking protein particle complex subunit 9)
- TUBB2B (tubulin beta 2B class IIb)
- TUBGCP3 (tubulin gamma complex component 3)
- UBALD1 (UBA like domain containing 1)
- ZC3H8 (zinc finger CCCH-type containing 8)
- ZNF18 (zinc finger protein 18)
- ZNF239 (zinc finger protein 239)
- ZNF425 (zinc finger protein 425)
- ZNF646 (zinc finger protein 646)
- ZNG1E (Zn regulated GTPase metalloprotein activator 1E)

Targets supported by Microarrays, PAR-CLIP (3):
- HSH2D (hematopoietic SH2 domain containing)
- EAPP (E2F associated phosphoprotein)
- ZNF805 (zinc finger protein 805)

Targets supported by PAR-CLIP (390):
CCT3 CYTH1 STIL ANAPC15 CENPO KMT5B TET3 PHF8 TRIO TNPO2 KLC2 U2AF2 GLB1 PLXND1 ILRUN MAF1 POLR1A DCAF11 MARCHF2 MKX RTN4RL1 AIF1L CGAS AGAP3 MKRN3
PTGER2 SGTA OTUD4 WSB2 ZNF516 FOXJ3 EI24 ATXN1 FAT1 NSMCE4A RPLP1 ZSCAN25 HPS4 CARNMT1 RBBP6 SUMF1 STAU1 SEPTIN2 PER1 ITPRID2 FAM234B STEAP1B OTUB1 NUCLEOLIN POGZ
SNRK PPP2R1B AGPAT3 RANBP3 NME1-NME2 TMED5 MRPL22 SESN1 H4C14 MCM2 TSLIG3A PARD6B PES1 KIF26A PPIH ATP6AP1 SPG21 IRAK1 SF3B1 XPNPEP3 SMG5 ENSG00000284292 ATL2 FZD5 NSD1
DNMBP GABARAPL2 PRPF8 PTPRF ABCF1 BRIX1 PPIB YY1AP1 PDCD11 SLC35E2B SCN5A RREB1 TMEM248 SLC71A1 RPAP1 SSH2 GPAM ESYT1 LSM8 SNX11 PDE12 TNRC6A PALM DDX24 AKIRIN1
EIF2B5 SFPQ SLC4A3 BRD1 TLN1 SHARPIN HSPA9 USP5 KHDC4 UBTD2 DDX17 CMBL RBFOX2 CEBPG TRABD THRAP3 IVNS1ABP RTN4 ATP1A1 RDH11 ZDHHC18 MYO9A DHODH ME2 ARF1
PDCL3 POLR3F FLYWCH1 PUF60 RNF139 UQCRC2 TMEM200A WDR43 DCAF1 FHIP1B LRRC57 KIF13A BBX TOMM34 MAP3K14 CAMSAP2 SRP9 NFE2L1 PHF13 SLC1A1 LSM14A CDC6 VCP PPP4R1 SPRYD4
HHEX KIFBP RBM8A TAF1 PLCD3 RPL36 UBQLN1 PPP1R15A RNF135 RBM19 ARHGEF12 ADD3 BCL7B TSPYL4 ERCC3 MAPK1 KDM3B KPNA6 H4C15 KIF3B RELB DYNLL2 PEAK1 LMNB2 KMT2D
PGRMC1 ADIPOR2 GPBP1 HSP90AB1 GAS6 SYNJ1 TWNK TOP1 TRIB1 CAPNS1 HMCES C12orf76 HYCC2 IKZF3 DCBLD1 CDK13 SRGN TMEM267 SBF1 ZBTB20 SON RIF1 ZFP91 THAP6 PPP1CC
PIK3CD KDELR2 FAU ZNF518A COX20 SUPT4H1 TBC1D13 BTG1 HUWE1 CRTC3 CTDNEP1 ZNF142 TFIP11 AZIN1 WDR3 LTBP4 PRDX1 RNMT URB2 EPDR1 MAN2A1 HYPK RFX7 SPEN ERC1
GDI1 MAP4K4 CCAR2 LPCAT1 C3orf52 CLIC4 TM9SF3 VIM XRCC5 FLNA EEF2K GPR153 TRIM28 VTI1A SMPD4 MAML3 PCBP4 RMND1 TYMS MARCHF6 SAFB TAF5 ILF3 AEN GID4
DCAF7 ATXN1L RC3H2 FBXO32 ARHGAP35 RARS2 SLC15A4 SLITRK4 TCOF1 GPI MEPCE RBM10 PRPF40A SRRM1 TOB2 ACTR2 RUVBL1 FBXW5 GGA3 SCRIB HIPK3 NR2C2 DOP1B MOB1A SOCS5
PUM1 FBLN5 SERPINE1 CDV3 SQSTM1 ACAP2 PFKFB3 RAB44 SYNCRIP EPAS1 TRAM2 GRB2 RAP1GAP2 PRDM15 AIFM1 PPP1R15B TMEM184B SYNGAP1 PIP5K1C PKN3 GLE1 MRFAP1 TMEM177 CERS2 KCTD13
RBL2 NISCH POLR1D TTL ARL14EP HCFC1 CPSF1 THOC5 ALG12 RABL3 ZBTB44 DDR1 PUS7 ACAP3 RAB14 ZBTB41 VPS18 MFSD1 PITX1 USP11 EP300 BTBD7 DYRK1A CKB HNRNPM
ASNS EIF3E FBN1 RSBN1L SLC10A3 GPATCH2 INSR SH3BGRL3 NPLOC4 NSMCE1 SYPL1 LCMT2 SLC43A2 PERP BRD4 EEF2 FOXK1 RAB22A PARP4 MTMR1 H1-4 ARHGAP10 FANCM PCBP1 MTSS2
BTBD3 GHITM USO1 FAM177A1 DAZAP1 CAPRIN1 H1-2 STX1B MTMR4 REPIN1 LATS2 COL12A1 ZCCHC14 RNF4 LNX2 AKT3 TRRAP STT3A HNRNPH1 ZBTB18 EBNA1BP2 CCDC117 SMIM7 G3BP1 TSPAN17
CBX6 ATP5PB ATN1 NSD3 RGPD1 SELENOI MTHFD1L LIMS1 MYO1E PPP3R1 PABPC1 TFRC DLG5 SLC25A3 RPS8

Targets supported by qCLASH (4):
- DENND11 (DENN domain containing 11)
- DDOST (dolichyl-diphosphooligosaccharide--protein glycosyltransferase non-catalytic subunit)
- KLF6 (KLF transcription factor 6)
- CHCHD3 (coiled-coil-helix-coiled-coil-helix domain containing 3)
